Organism: Mus musculus
Source: miEAA, miRTarBase mature

microRNAs (3):
mmu-miR-26a-5p mmu-miR-297a-5p mmu-miR-541-5p

microRNA set: Chp1
